Organism: Homo sapiens
Source: Harmonizome dataset HMDB Metabolites of Enzymes
Set type: metabolite
Association: protein-metabolite associations by manual literature curation
Measurement: association by literature curation

Genes (34):
APOB LIPF APOC3 CEL LIPG CETP P4HB MOGAT3 LIPC APOA4 PNLIPRP1 APOE CPT1B APOA1 MOGAT2 MGLL PNLIP LIPA LIPE DGAT1 CD36 PNPLA4 DGAT2 MTTP MOGAT1
PNLIPRP2 PLB1 PNPLA3 CPT1A APOA5 LPL CPT2 CES1 SLC27A1

Gene list: TG(24:0/22:5(7Z,10Z,13Z,16Z,19Z)/18:4(6Z,9Z,12Z,15Z))
Link: http://www.hmdb.ca/metabolites/HMDB47671
